Signature: Breast_Lin09_15genes
Species: Homo sapiens
Database: GeneSigDB
Description: 2. ER-associated degradation (ERAD) Pathway 
Tissue: Breast
Study organism: Human
Platform: affy_U133A
Source paper: PMID 19695104, AF1-21

Genes (14):
CANX, CUL1, EDEM1, FBXO2, GANAB, LEMD3, MAN2A2, MOGS, RBX1, SAE1, SEC61A1, SKP1, UBE2I, UGGT1
